Organism: Homo sapiens
Source: miEAA, miRWalk GO mature

microRNAs (11):
- hsa-miR-377-3p
- hsa-miR-320a-3p
- hsa-miR-25-3p
- hsa-miR-1226-3p
- hsa-miR-15a-5p
- hsa-miR-197-3p
- hsa-miR-378a-3p
- hsa-miR-26b-5p
- hsa-miR-10b-5p
- hsa-miR-16-5p
- hsa-miR-151a-3p

microRNA set: GO0030346 protein phosphatase 2b binding
